Organism: Homo sapiens
Source: Rat Genome Database Pathway Ontology annotations
Evidence codes: EXP inferred from experiment

Genes annotated directly: EXP from SMPDB (11):
GSTZ1, GOT1, FARSA, YARS1, IL4I1, FAH, HGD, HPD, FARSB, TAT, PAH

Pathway: phenylketonuria pathway
A group of autosomal recessive disorders resulting from alterations in amino acid metabolism, mostly due to deficiency of hepatic phenylalanine hydroxylase. The enzyme catalyzes the hydroxylation of phenylalanine to tyrosine.
Identifier: PW:0001805
Synonyms: Følling's disease pathway; phenylalaninemia pathway; phenylketonuria disease pathway; PKU pathway
Parent terms: is a inborn error of amino acid metabolism pathway; is a inborn error of brain metabolic pathway
